microRNA set: negative regulation of T cell differentiation in thymus (GO:0033085)
Species: Homo sapiens
Database: miEAA, GO Annotations indirect mature

microRNAs (47):
- hsa-let-7i-5p
- hsa-miR-1224-5p
- hsa-miR-1247-3p
- hsa-miR-1827
- hsa-miR-186-5p
- hsa-miR-1910-3p
- hsa-miR-218-5p
- hsa-miR-3150b-3p
- hsa-miR-3191-5p
- hsa-miR-326
- hsa-miR-330-5p
- hsa-miR-34b-3p
- hsa-miR-3612
- hsa-miR-3614-5p
- hsa-miR-378j
- hsa-miR-3915
- hsa-miR-431-5p
- hsa-miR-4327
- hsa-miR-4433b-3p
- hsa-miR-455-3p
- hsa-miR-4649-3p
- hsa-miR-4689
- hsa-miR-4711-3p
- hsa-miR-4722-5p
- hsa-miR-4764-5p
- hsa-miR-4768-3p
- hsa-miR-4782-5p
- hsa-miR-4784
- hsa-miR-518c-5p
- hsa-miR-526b-5p
- hsa-miR-5706
- hsa-miR-593-3p
- hsa-miR-6499-3p
- hsa-miR-650
- hsa-miR-6500-3p
- hsa-miR-6511a-5p
- hsa-miR-6516-5p
- hsa-miR-665
- hsa-miR-6764-3p
- hsa-miR-6807-5p
- hsa-miR-6808-5p
- hsa-miR-6824-3p
- hsa-miR-6839-5p
- hsa-miR-6858-5p
- hsa-miR-6893-5p
- hsa-miR-7160-5p
- hsa-miR-940
